organelle assembly (GO:0070925)
Saccharomyces cerevisiae, YeastEnrichr library GO Biological Process 2018

Set type: genes annotated to a Gene Ontology biological process

Genes (66):
DHH1, LSM4, DMA2, RPS26A, CHL4, ATG21, SCM3, DMA1, EMC6, KCC4, ARP4, CSE4, DCP2, SHP1, CTF13, ATG12, VPS21, FUN12, GIN4, BNI5, ATG17, SHS1, ATG13, ELM1, ASR1,
TIF4632, RPS26B, CDC3, SPR28, ATG27, THP2, CDC11, DYN2, HSV2, SEC7, ATG4, THO2, ATG1, EDC3, MFT1, PBP1, YPT52, BIM1, PUB1, TRS85, SEC18, MIF2, CDC12, MTW1, LSM3,
ATG2, SFI1, TIF4631, STE20, PAT1, TUB4, ICE2, CDC10, ATG29, SCD6, ATG41, VPS30, ATG18, MPS1, ATG11, ATG3
